Cell type: Proliferating natural killer cell, Uterus
Species: Mus musculus
Database: CellMarker 2.0
Cell Ontology: CL:0000623
Papers: Single-cell analysis of mouse uterus at the invasion phase of embryo implantation. Cell & bioscience 2022 (PMID 35123575)
Tissue: Uterus
Condition: normal

Marker genes (3):
- Cd3e (CD3 antigen, epsilon polypeptide): experiment (PMID 35123575)
- Ptprc (protein tyrosine phosphatase receptor type C): experiment (PMID 35123575)
- Mki67 (antigen identified by monoclonal antibody Ki 67): experiment (PMID 35123575)
